Organism: Rattus norvegicus
Source: Gene Ontology annotations
Aspect: biological process
Evidence codes: IBA biological aspect of ancestor; IEA electronic annotation; ISO sequence orthology; ISS sequence or structural similarity; TAS traceable author statement

Genes annotated directly (18):
- Cep63 (centrosomal protein 63): acts upstream of or within, ISO
- Chtf18 (chromosome transmission fidelity factor 18): acts upstream of or within, ISO
- Dmc1 (DNA meiotic recombinase 1): involved in, IEA; IBA; ISO
- Meiob (meiosis specific with OB-fold): involved in, ISS; IEA; ISO
- Mlh1 (mutL homolog 1): acts upstream of or within, ISO
- Mnd1 (meiotic nuclear divisions 1): involved in, IEA; IBA; ISO
- Msh4 (mutS homolog 4): involved in, IBA
- Rad50 (RAD50 double strand break repair protein): involved in, TAS PMID:10908350
- Rad51c (RAD51 paralog C): acts upstream of or within, ISO | involved in, IBA
- Rnf212b (ring finger protein 212B): involved in, IEA
- Spo11 (SPO11 initiator of meiotic double strand breaks): acts upstream of or within, ISO | involved in, IEA; IBA; ISO
- Syce3 (synaptonemal complex central element protein 3): involved in, IEA; IBA; ISO
- Sycp1 (synaptonemal complex protein 1): involved in, ISS; ISO
- Tex11 (testis expressed 11): involved in, IBA; ISO
- Tex19.1 (testis expressed 19.1): involved in, ISS
- Top6bl (TOP6B like initiator of meiotic double strand breaks): involved in, IBA; IEA; ISO
- Trip13 (thyroid hormone receptor interactor 13): acts upstream of or within, ISO | involved in, ISS; IBA; ISO
- Uchl3 (ubiquitin C-terminal hydrolase L3): involved in, ISS

Genes annotated directly: involved in, ISO (4):
- Brme1 (break repair meiotic recombinase recruitment factor 1)
- C14h1orf146 (similar to human chromosome 1 open reading frame 146)
- Rad51 (RAD51 recombinase)
- Psmc3ip (PSMC3 interacting protein)

Genes annotated directly: involved in, IEA; ISO (4):
Ccnb1ip1, Rnf212, Shoc1, Ubr2

Further genes annotated to more specific terms (34):
Hfm1 Fancd2 Hsf2bp Swsap1 Spidr Six6os1 Slx4 Mcmdc2 Top2a Ercc4 Mus81 Brip1 Ube2b Cenpx Rmi1 Ercc4l1 Morc2b Top2b Terb1 Ankrd31 Fignl1 Zswim7 Eme2 Brca2 Prdm9
Zcwpw1 Terb2 Sycp3 Eme1 Fancm Majin Msh5 Ankle1 Firrm

GO term: reciprocal meiotic recombination
The cell cycle process in which double strand breaks are formed and repaired through a single or double Holliday junction intermediate. This results in the equal exchange of genetic material between non-sister chromatids in a pair of homologous chromosomes. These reciprocal recombinant products ensure the proper segregation of homologous chromosomes during meiosis I and create genetic diversity.
Identifier: GO:0007131
Synonyms: gene conversion with reciprocal crossover
Parent terms: is a reciprocal homologous recombination; is a meiotic cell cycle process; part of meiosis I
Child terms with annotated genes: meiotic joint molecule formation (1); resolution of meiotic recombination intermediates (17); meiotic DNA double-strand break processing involved in reciprocal meiotic recombination (2); meiotic strand invasion involved in reciprocal meiotic recombination (1); meiotic DNA double-strand break formation involved in reciprocal meiotic recombination (1); chiasma assembly (9); double-strand break repair involved in meiotic recombination (20)
